SRSF3 (serine and arginine rich splicing factor 3) (part 1 of 6)
Homo sapiens, GTRD 20.06

Method: at least one ChIP-seq meta-cluster of the factor in the promoter, -1000 to +100 bp from the transcription start site

Bound genes (17238):
5S_rRNA, A1BG, A2M-AS1, A3GALT2, AAAS, AACS, AADACL4, AADAT, AAGAB, AAK1, AAMDC, AAMP, AANAT, AAR2, AARS1, AARS2, AARSD1, AASDH, AASDHPPT, AATBC, AATF, ABAT, ABCA1, ABCA11P, ABCA17P,
ABCA2, ABCA3, ABCA5, ABCA7, ABCA8, ABCB10, ABCB4, ABCB6, ABCB7, ABCB8, ABCB9, ABCC1, ABCC10, ABCC11, ABCC12, ABCC13, ABCC3, ABCC4, ABCC5, ABCC8, ABCC9, ABCD1, ABCD3, ABCD4, ABCE1,
ABCF1, ABCF2, ABCF3, ABCG1, ABCG2, ABCG5, ABCG8, ABHD11, ABHD12, ABHD13, ABHD14A, ABHD14A-ACY1, ABHD14B, ABHD15, ABHD16A, ABHD17B, ABHD18, ABHD3, ABHD5, ABHD6, ABHD8, ABI1, ABI2, ABI3, ABITRAM,
ABL2, ABLIM2, ABLIM3, ABR, ABRACL, ABRAXAS2, ABT1, ABTB1, ABTB2, ABTB3, AC000067.1, AC000068.2, AC001226.1, AC002128.1, AC002128.2, AC002310.2, AC002310.4, AC002401.1, AC002470.1, AC002472.1, AC002480.4, AC002511.1, AC003043.1, AC003101.2, AC003102.1,
AC003982.1, AC003986.2, AC003986.3, AC004080.4, AC004156.1, AC004233.3, AC004263.1, AC004461.2, AC004466.1, AC004466.2, AC004471.1, AC004494.1, AC004528.1, AC004584.3, AC004597.1, AC004706.1, AC004771.2, AC004771.3, AC004771.4, AC004803.1, AC004839.2, AC004854.2, AC004895.1, AC004975.2, AC005041.3,
AC005229.4, AC005256.1, AC005280.1, AC005288.1, AC005306.1, AC005332.1, AC005332.4, AC005342.1, AC005379.1, AC005381.1, AC005387.2, AC005486.1, AC005562.1, AC005586.2, AC005597.1, AC005606.2, AC005614.1, AC005696.1, AC005746.1, AC005746.2, AC005779.1, AC005779.2, AC005785.1, AC005786.2, AC005789.1,
AC005828.4, AC005845.1, AC005901.1, AC005906.2, AC005920.1, AC005920.4, AC005921.2, AC006003.1, AC006058.3, AC006065.3, AC006065.4, AC006111.1, AC006157.1, AC006159.1, AC006205.1, AC006213.2, AC006238.1, AC006372.2, AC006449.2, AC006449.6, AC006450.2, AC006483.2, AC006487.2, AC006504.7, AC006511.4,
AC006538.3, AC006547.2, AC006547.3, AC006946.2, AC006987.1, AC007014.2, AC007029.1, AC007216.2, AC007250.1, AC007292.2, AC007292.3, AC007405.2, AC007405.3, AC007493.2, AC007570.1, AC007601.2, AC007608.2, AC007637.1, AC007638.1, AC007663.3, AC007663.4, AC007686.3, AC007834.1, AC007881.3, AC007922.1,
AC007950.2, AC007993.2, AC008060.4, AC008115.1, AC008115.3, AC008403.3, AC008406.3, AC008440.3, AC008525.2, AC008537.4, AC008567.2, AC008569.1, AC008572.1, AC008574.1, AC008608.2, AC008622.2, AC008659.1, AC008667.3, AC008667.4, AC008686.1, AC008734.2, AC008735.1, AC008736.2, AC008738.1, AC008738.2,
AC008738.3, AC008738.5, AC008742.1, AC008743.1, AC008750.5, AC008753.2, AC008760.2, AC008763.1, AC008764.6, AC008764.7, AC008808.2, AC008870.2, AC008870.3, AC008875.1, AC008897.2, AC009034.1, AC009041.4, AC009065.1, AC009086.2, AC009093.2, AC009093.4, AC009097.4, AC009108.2, AC009118.2, AC009119.2,
AC009120.2, AC009126.1, AC009133.3, AC009133.4, AC009163.7, AC009309.1, AC009336.1, AC009336.2, AC009403.2, AC009487.1, AC009487.3, AC009560.1, AC009570.1, AC009720.1, AC009743.1, AC009812.1, AC009831.1, AC009852.1, AC009955.3, AC009955.4, AC009961.1, AC010145.1, AC010205.1, AC010271.2, AC010319.3,
AC010319.4, AC010320.1, AC010325.2, AC010327.5, AC010336.1, AC010336.2, AC010451.1, AC010487.3, AC010504.1, AC010531.5, AC010536.2, AC010542.5, AC010654.1, AC010735.2, AC010761.2, AC010761.4, AC010761.5, AC010761.6, AC010894.3, AC010907.2, AC010913.1, AC010973.2, AC010980.1, AC010997.2, AC010997.3,
AC010997.5, AC011445.2, AC011461.1, AC011462.3, AC011462.4, AC011466.3, AC011468.5, AC011479.2, AC011484.1, AC011491.3, AC011495.3, AC011498.1, AC011498.2, AC011498.6, AC011500.3, AC011510.1, AC011603.3, AC011815.1, AC011815.2, AC011939.2, AC012065.3, AC012073.1, AC012150.1, AC012184.1, AC012306.2,
AC012307.1, AC012313.7, AC012313.9, AC012358.3, AC012363.1, AC012366.1, AC012456.1, AC012456.2, AC012507.3, AC012508.1, AC012508.2, AC012513.1, AC012531.1, AC012615.2, AC012676.3, AC013356.3, AC013394.1, AC013403.2, AC013451.2, AC013472.3, AC013553.3, AC013565.3, AC013726.1, AC015563.2, AC015631.1,
AC015795.1, AC015802.4, AC015849.2, AC015871.4, AC015912.3, AC015917.2, AC016027.1, AC016257.1, AC016405.2, AC016735.1, AC016737.2, AC016738.1, AC016773.1, AC016831.1, AC017074.2, AC017083.1, AC017100.1, AC017104.1, AC018521.2, AC018521.4, AC018521.6, AC018552.2, AC018553.2, AC018653.1, AC018653.3,
AC018761.2, AC018761.3, AC018814.1, AC018878.1, AC018904.2, AC018926.2, AC019131.1, AC019254.1, AC020558.2, AC020656.2, AC020658.5, AC020659.2, AC020663.2, AC020765.2, AC020900.1, AC020910.5, AC020913.1, AC020922.3, AC020934.2, AC020978.4, AC021016.3, AC021146.12, AC021188.1, AC021549.1, AC021594.2,
AC021678.2, AC022007.1, AC022098.2, AC022098.4, AC022154.1, AC022167.2, AC022211.3, AC022364.1, AC022392.1, AC022400.2, AC022509.4, AC022613.2, AC022733.2, AC022784.3, AC022903.1, AC022916.1, AC023310.4, AC023389.1, AC023509.3, AC023790.2, AC023825.2, AC024267.6, AC024361.1, AC024361.3, AC024560.1,
AC024575.1, AC024651.2, AC024909.1, AC025048.1, AC025259.1, AC025262.1, AC025271.3, AC025280.1, AC025283.2, AC025287.2, AC025442.1, AC025580.3, AC025754.1, AC025766.1, AC025810.1, AC026124.2, AC026191.1, AC026202.2, AC026202.3, AC026401.1, AC026458.2, AC026470.3, AC026691.1, AC026803.2, AC027088.1,
AC027277.2, AC027279.2, AC027307.1, AC027449.1, AC027601.3, AC027644.3, AC027682.2, AC027682.3, AC027682.4, AC027682.5, AC027682.6, AC027801.4, AC034102.3, AC034102.6, AC034187.1, AC037459.3, AC039056.2, AC040934.1, AC044849.1, AC048341.2, AC051619.6, AC051619.7, AC051649.1, AC053503.5, AC055716.3,
AC055811.3, AC061709.2, AC061975.1, AC063943.1, AC063976.1, AC064801.1, AC067750.1, AC067930.1, AC067930.3, AC068025.1, AC068189.1, AC068205.2, AC068389.1, AC068389.2, AC068580.1, AC068675.1, AC068790.4, AC068790.6, AC068831.6, AC068987.2, AC069185.1, AC069213.1, AC073046.1, AC073050.1, AC073263.1,
AC073263.2, AC073314.1, AC073508.3, AC073517.1, AC073578.2, AC073626.1, AC073842.1, AC073842.2, AC073912.1, AC074011.1, AC074032.1, AC074044.1, AC074050.2, AC074099.1, AC074194.1, AC074212.1, AC074237.1, AC074327.1, AC074389.3, AC078802.1, AC078846.1, AC078850.2, AC078852.1, AC078883.2, AC078909.1,
AC078929.1, AC078962.3, AC079031.2, AC079174.1, AC079305.1, AC079305.3, AC079313.2, AC079336.4, AC079447.1, AC079610.1, AC079766.1, AC079790.1, AC079949.1, AC079949.2, AC080013.5, AC080038.2, AC080129.1, AC080188.1, AC083806.3, AC083841.3, AC083843.2, AC083862.2, AC083880.1, AC084018.1, AC084018.2,
AC084082.1, AC084125.1, AC084125.3, AC084211.1, AC084782.3, AC084855.1, AC084864.1, AC087164.1, AC087190.2, AC087222.1, AC087239.1, AC087276.2, AC087280.2, AC087289.2, AC087388.1, AC087481.3, AC087623.2, AC087741.1, AC087742.1, AC087752.3, AC089999.1, AC090099.1, AC090115.1, AC090206.1, AC090360.1,
AC090527.3, AC090607.5, AC090630.1, AC090826.2, AC090844.2, AC090912.1, AC090970.2, AC091062.1, AC091133.3, AC091153.2, AC091212.1, AC091271.1, AC091544.2, AC091564.2, AC091564.3, AC091564.6, AC091736.1, AC091946.1, AC091965.1, AC092067.1, AC092117.1, AC092119.3, AC092143.2, AC092159.3, AC092171.2,
AC092171.4, AC092431.1, AC092435.3, AC092675.2, AC092687.1, AC092720.1, AC092800.1, AC092807.3, AC092811.1, AC092941.1, AC092944.1, AC093152.1, AC093249.2, AC093459.1, AC093503.1, AC093585.1, AC093620.1, AC093627.3, AC093677.2, AC093732.1, AC093734.1, AC093799.1, AC096536.2, AC096649.1, AC097358.2,
AC097381.3, AC097532.2, AC098850.2, AC099329.1, AC099343.2, AC099508.1, AC099521.1, AC099676.1, AC099684.3, AC099811.4, AC099811.5, AC100788.1, AC100791.2, AC100791.3, AC100803.3, AC100835.1, AC103564.1, AC103724.3, AC103876.1, AC103952.1, AC104123.1, AC104187.1, AC104393.1, AC104472.1, AC104521.1,
AC104564.2, AC104564.3, AC104564.4, AC104662.2, AC104794.4, AC104985.1, AC104985.2, AC105020.6, AC105105.2, AC105137.2, AC105206.1, AC105275.1, AC106028.2, AC106739.1, AC106820.4, AC106900.1, AC107072.1, AC107294.3, AC108058.1, AC108102.1, AC108448.1, AC108449.3, AC108488.1, AC108673.2, AC108865.1,
AC108868.2, AC109322.1, AC109460.4, AC109479.3, AC110285.2, AC110285.5, AC110285.6, AC110769.2, AC112219.2, AC112503.1, AC112512.1, AC112907.3, AC113133.1, AC113189.1, AC113194.1, AC113391.2, AC113608.2, AC114271.1, AC114341.1, AC114488.3, AC114730.1, AC114781.2, AC114803.1, AC114956.1, AC114956.3,
AC115618.1, AC116021.1, AC116025.2, AC116036.2, AC116351.2, AC117383.1, AC117394.2, AC118553.1, AC118555.1, AC118755.2, AC119427.1, AC120024.1, AC120498.9, AC121757.1, AC123912.1, AC124066.1, AC124067.4, AC124283.3, AC124861.1, AC124944.1, AC125257.1, AC125494.1, AC126175.2, AC126696.1, AC127002.2,
AC127024.2, AC127024.3, AC127496.4, AC127496.5, AC127537.1, AC128709.1, AC129510.1, AC130343.2, AC131212.1, AC131235.3, AC131934.1, AC131956.2, AC132872.1, AC132872.2, AC132872.3, AC133550.3, AC133552.5, AC133919.2, AC134043.2, AC134312.1, AC134349.1, AC134508.1, AC134772.1, AC134978.1, AC135048.2,
AC135048.3, AC135050.3, AC135050.5, AC135178.4, AC136475.3, AC136475.4, AC136475.5, AC136475.7, AC136475.9, AC137579.2, AC137590.2, AC137630.2, AC137630.3, AC137834.2, AC138028.3, AC138028.6, AC138207.1, AC138230.1, AC138512.1, AC139149.1, AC139530.1, AC139887.1, AC139887.4, AC142472.1, AC145207.2,
AC145207.7, AC145285.3, AC145285.6, AC145423.3, AC147067.2, AC147651.3, AC148476.1, AC211433.2, AC211476.2, AC231533.1, AC233280.1, AC233309.1, AC233992.1, AC233992.3, AC242426.2, AC242426.3, AC243571.2, AC243585.2, AC243773.1, AC244250.1, AC245014.1, AC245014.3, AC245052.1, AC245140.2, AC245884.1,
AC254629.1, AC254633.1, ACAA1, ACAA2, ACACA, ACACB, ACAD10, ACAD11, ACAD9, ACADL, ACADM, ACADS, ACADSB, ACADVL, ACAN, ACAP2, ACAP3, ACAT1, ACAT2, ACBD3, ACBD4, ACBD5, ACBD7, ACCS, ACE,
ACER2, ACHE, ACKR2, ACKR5, ACLY, ACO2, ACOT1, ACOT13, ACOT7, ACOT8, ACOX1, ACOX2, ACOX3, ACP1, ACP2, ACP5, ACP6, ACRBP, ACRP1, ACSBG1, ACSF2, ACSF3, ACSL1, ACSL3, ACSL4,
ACSL5, ACSL6, ACSM3, ACSM5, ACSS1, ACSS2, ACSS3, ACTA1, ACTB, ACTE1P, ACTG1, ACTG1P14, ACTG1P23, ACTG1P25, ACTG2, ACTL6A, ACTMAP, ACTN1, ACTN1-DT, ACTN3, ACTN4, ACTR1B, ACTR2, ACTR3, ACTR3C,
ACTR5, ACTR6, ACTR8, ACVR1, ACVR1B, ACVR1C, ACVR2A, ACVR2B, ACVRL1, ACY1, ACY3, ACYP2, AD000671.3, ADA, ADAD2, ADAM10, ADAM11, ADAM15, ADAM17, ADAM18, ADAM22, ADAM32, ADAM5, ADAM8, ADAM9,
ADAMTS1, ADAMTS10, ADAMTS13, ADAMTS14, ADAMTS17, ADAMTS18, ADAMTS2, ADAMTS3, ADAMTS7, ADAMTS9, ADAMTSL2, ADAMTSL4, ADAMTSL4-AS2, ADAMTSL5, ADAP1, ADAP2, ADAR, ADARB1, ADARB2, ADAT1, ADAT2, ADCK1, ADCK2, ADCK5, ADCY10P1,
ADCY2, ADCY3, ADCY4, ADCY6, ADCY6-DT, ADCY7, ADCY9, ADCYAP1, ADCYAP1R1, ADD1, ADD2, ADD3, ADD3-AS1, ADGB, ADGB-DT, ADGRA2, ADGRB2, ADGRD1, ADGRE2, ADGRF3, ADGRF5, ADGRG1, ADGRG3, ADGRG6, ADGRL1,
ADGRL1-AS1, ADGRL2, ADGRV1, ADHFE1, ADI1, ADIPOR2, ADIRF, ADISSP, ADK, ADM, ADM5, ADNP, ADNP-AS1, ADNP2, ADO, ADORA2A, ADORA2A-AS1, ADORA3, ADPGK, ADPRH, ADPRHL1, ADPRM, ADPRS, ADRA1A, ADRA1D,
ADRA2A, ADRM1, ADSL, ADSS1, ADSS2, ADTRP, AEBP1, AEBP2, AF129075.2, AF129408.1, AF131216.4, AF186192.3, AF213884.3, AFAP1, AFAP1L2, AFDN, AFF1, AFF3, AFF4, AFF4-DT, AFG1L, AFG2A, AFG3L1P, AFG3L2, AFMID,
AFP, AGA, AGAP1, AGAP2-AS1, AGAP3, AGBL5, AGBL5-AS1, AGFG1, AGFG2, AGGF1P9, AGK, AGK-DT, AGL, AGMAT, AGO1, AGO2, AGO3, AGPAT1, AGPAT3, AGPAT4, AGPAT5, AGPS, AGPS-DT, AGRN, AGT,
AGTPBP1, AGTR1, AGTRAP, AGXT, AHCTF1, AHCY, AHCYL1, AHCYL2, AHDC1, AHI1, AHI1-DT, AHNAK, AHNAK2, AHRR, AHSA1, AHSA2P, AHSG, AIDA, AIF1, AIF1L, AIFM1, AIFM2, AIFM3, AIG1, AIMP1,
AIMP2, AIP, AIPL1, AIRE, AIRIM, AJ003147.2, AJUBA, AK4, AK5, AK6, AK7, AK9, AKAIN1, AKAP1, AKAP1-DT, AKAP10, AKAP11, AKAP12, AKAP19, AKAP2, AKAP7, AKAP8, AKAP8L, AKAP9, AKIP1,
AKIRIN1, AKIRIN2, AKNA, AKNAD1, AKR1A1, AKR1D1, AKR7A2, AKT1, AKT1S1, AKT2, AKT3, AKTIP, AL008635.1, AL009181.1, AL020996.1, AL020997.2, AL021707.1, AL021707.3, AL021707.5, AL021878.2, AL022157.1, AL022313.2, AL022322.1, AL022322.2, AL022323.2,
AL022328.1, AL022328.3, AL022329.2, AL023803.3, AL023806.1, AL023881.1, AL031118.1, AL031186.1, AL031280.1, AL031428.1, AL031432.3, AL031587.2, AL031593.1, AL031600.3, AL031665.2, AL031705.1, AL031710.2, AL031733.2, AL031848.2, AL033528.2, AL034428.1, AL034548.1, AL035045.1, AL035250.2, AL035404.2,
AL035420.3, AL035691.1, AL035701.1, AL049569.1, AL049597.2, AL049612.1, AL049780.2, AL049796.1, AL049840.6, AL050404.1, AL080276.2, AL096814.1, AL109614.1, AL109811.4, AL109923.1, AL109976.1, AL117190.2, AL117335.1, AL117379.1, AL118522.1, AL118558.3, AL121672.3, AL121772.3, AL121796.1, AL121820.2,
AL121845.4, AL121894.2, AL121906.1, AL121917.2, AL121944.1, AL121992.2, AL121992.3, AL132655.2, AL132655.3, AL132711.1, AL132712.1, AL132855.1, AL132857.1, AL133163.2, AL133297.1, AL133304.3, AL133343.1, AL133387.1, AL133396.2, AL133481.1, AL133551.1, AL135905.1, AL135960.1, AL135999.3, AL136131.2,
AL136131.3, AL136295.2, AL136301.1, AL136309.4, AL136376.1, AL137009.1, AL137026.1, AL137027.1, AL137060.3, AL137078.1, AL137246.1, AL137798.1, AL137802.2, AL137856.1, AL138762.1, AL138799.2, AL138831.1, AL138831.2, AL138966.2, AL138995.1, AL139099.4, AL139142.1, AL139246.5, AL139254.1, AL139286.2,
AL139287.1, AL139288.1, AL139349.1, AL139384.2, AL139412.1, AL139424.1, AL139807.1, AL157392.3, AL157400.5, AL157904.1, AL157938.2, AL158151.3, AL158152.2, AL158211.3, AL158835.2, AL160006.1, AL160313.1, AL161421.1, AL161645.1, AL161668.1, AL161668.4, AL161669.1, AL161669.3, AL161729.1, AL161729.2,
AL161937.1, AL161938.1, AL162231.2, AL162258.2, AL162274.1, AL162274.2, AL162412.1, AL162424.1, AL162497.1, AL162595.2, AL162741.1, AL353052.1, AL353597.1, AL353622.2, AL353708.1, AL353708.3, AL353747.2, AL353771.1, AL353801.3, AL353803.2, AL353803.4, AL354707.1, AL354811.1, AL354836.1, AL354861.3,
AL354892.1, AL354919.2, AL354984.2, AL355001.2, AL355075.4, AL355297.3, AL355472.2, AL355482.1, AL355482.2, AL355490.2, AL355802.3, AL355803.1, AL355994.3, AL356309.1, AL356441.1, AL356652.1, AL356740.3, AL356752.1, AL356753.1, AL356859.1, AL356966.1, AL357033.3, AL357054.4, AL357078.1, AL357140.2,
AL357314.1, AL357552.2, AL357558.1, AL357936.1, AL358115.1, AL358394.1, AL358472.4, AL358781.1, AL358933.1, AL359091.5, AL359182.1, AL359232.1, AL359397.1, AL359710.1, AL359711.2, AL359878.1, AL359915.1, AL360012.1, AL360157.1, AL360182.2, AL360268.1, AL365205.4, AL365330.1, AL365356.3, AL365436.2,
AL390719.2, AL390866.1, AL390961.2, AL390962.1, AL391069.3, AL391119.1, AL391262.1, AL391834.2, AL391869.1, AL391988.1, AL392046.1, AL392172.1, AL392183.1, AL442128.2, AL445222.1, AL445248.1, AL445307.1, AL445685.1, AL450992.1, AL451007.2, AL451042.1, AL451085.1, AL512274.1, AL512347.1, AL512380.2,
AL512598.1, AL512604.3, AL512625.2, AL513122.2, AL513211.1, AL513320.1, AL513327.1, AL583722.2, AL589739.1, AL590133.1, AL590560.2, AL590666.3, AL590714.1, AL590787.1, AL590822.1, AL591167.1, AL591895.1, AL592071.1, AL592146.1, AL592161.1, AL592166.1, AL592295.4, AL592464.1, AL592494.2, AL596087.3,
AL596094.1, AL606491.1, AL645608.2, AL645924.1, AL645941.1, AL645941.3, AL662791.1, AL662797.1, AL662844.3, AL662844.4, AL663074.1, AL669970.3, AL691403.2, AL691432.2, AL691459.1, AL731533.1, AL731577.2, AL732292.2, AL732314.6, AL732437.1, AL807752.2, AL807752.3, AL807752.5, AL928654.2, ALAD,
ALAS1, ALDH18A1, ALDH1A2, ALDH1B1, ALDH1L1, ALDH1L1-AS2, ALDH2, ALDH3A2, ALDH3B1, ALDH3B2, ALDH4A1, ALDH5A1, ALDH6A1, ALDH7A1, ALDOA, ALDOB, ALDOC, ALG1, ALG10, ALG11, ALG12, ALG13, ALG14, ALG1L8P, ALG2,
ALG3, ALG5, ALG6, ALG8, ALG9, ALK, ALKAL2, ALKBH1, ALKBH2, ALKBH3, ALKBH4, ALKBH5, ALKBH6, ALKBH7, ALKBH8, ALLC, ALOX12, ALOX12B, ALOX12P2, ALOX5, ALPK2-AS1, ALPL, ALPP, ALX1, ALYREF,
AMBP, AMBRA1, AMD1, AMDHD1, AMDHD2, AMER1, AMFR, AMH, AMHR2, AMIGO2, AMMECR1, AMMECR1L, AMN, AMN1-AS1, AMOT, AMOTL2, AMPD2, AMPD3, AMT, AMZ2, AMZ2P1, AMZ2P2, ANAPC1, ANAPC10, ANAPC11,
ANAPC13, ANAPC15, ANAPC16, ANAPC2, ANAPC4, ANAPC5, ANG, ANGEL2, ANGPTL4, ANGPTL6, ANGPTL8, ANK1, ANKAR, ANKDD1A, ANKDD1B, ANKEF1, ANKFY1, ANKH, ANKHD1, ANKHD1-EIF4EBP3, ANKIB1, ANKLE2, ANKMY1, ANKMY2, ANKRA2,
ANKRD10, ANKRD11, ANKRD11-AS2, ANKRD11-AS3, ANKRD12, ANKRD13A, ANKRD13B, ANKRD13C-DT, ANKRD13D, ANKRD16, ANKRD17, ANKRD17-DT, ANKRD18B, ANKRD2, ANKRD23, ANKRD24, ANKRD26P3, ANKRD27, ANKRD28, ANKRD31, ANKRD34A, ANKRD36, ANKRD36B, ANKRD36C, ANKRD37,
ANKRD39, ANKRD40, ANKRD40CL, ANKRD42, ANKRD42-DT, ANKRD44, ANKRD45, ANKRD46, ANKRD49, ANKRD52, ANKRD53, ANKRD54, ANKRD6, ANKRD65, ANKRD7, ANKS1A, ANKS3, ANKS6, ANKZF1, ANLN, ANO1, ANO10, ANO3, ANO6, ANO7,
ANO8, ANP32A, ANP32B, ANP32E, ANPEP, ANTKMT, ANTXR1, ANTXR2, ANTXRL, ANXA11, ANXA2, ANXA2R, ANXA2R-AS1, ANXA3, ANXA4, ANXA5, AOAH, AOC1, AOC3, AOC4P, AOPEP, AOX1, AOX2P, AP000282.1, AP000317.1,
AP000345.2, AP000347.2, AP000350.5, AP000439.3, AP000547.3, AP000553.2, AP000640.1, AP000692.2, AP000697.1, AP000721.2, AP000757.2, AP000769.2, AP000781.1, AP000879.2, AP000892.1, AP000894.3, AP000894.4, AP000936.1, AP001025.1, AP001062.1, AP001062.2, AP001062.3, AP001063.1, AP001065.2, AP001094.1,
AP001107.3, AP001107.5, AP001160.2, AP001160.3, AP001178.1, AP001189.4, AP001266.1, AP001267.1, AP001267.2, AP001269.4, AP001363.2, AP001412.1, AP001432.1, AP001434.1, AP001437.1, AP001453.1, AP001458.1, AP001469.1, AP001476.2, AP001496.2, AP001619.2, AP001628.2, AP001893.3, AP001972.4, AP002433.1,
AP002478.2, AP002770.1, AP002807.1, AP003068.1, AP003068.3, AP003071.4, AP003119.1, AP003119.3, AP003171.1, AP003385.3, AP003392.4, AP003396.3, AP003419.2, AP003419.3, AP003680.1, AP003900.1, AP004609.3, AP005329.3, AP005432.2, AP005901.2, AP006287.2, AP006333.1, AP006621.1, AP006621.2, AP006621.4,
AP006748.1, AP007216.2, AP1AR, AP1B1, AP1G1, AP1G2, AP1M1, AP1M2, AP1S1, AP1S3, AP2A1, AP2A2, AP2B1, AP2M1, AP2S1, AP3B1, AP3B2, AP3D1, AP3M1, AP3M2, AP3S1, AP3S2, AP4B1, AP4E1, AP4M1,
AP4S1, AP5B1, AP5M1, AP5S1, AP5Z1, APAF1, APBA1, APBA2, APBA3, APBB1, APBB1IP, APBB2, APBB3, APC, APC2, APCDD1, APEH, APEX1, APH1A, APH1B, API5, APIP, APLF, APLP1, APLP2,
APOA4, APOA5, APOB, APOBEC2, APOBEC3D, APOBEC3F, APOBEC3G, APOBEC3H, APOBR, APOC1, APOC2, APOC3, APOE, APOL2, APOL3, APOLD1, APOLTP, APOM, APOO, APPBP2, APPL1, APPL2, APRT, APTR, APTX,
AQP11, AQP3, AQP4, AQP6, AQP7, AQR, ARAP1, ARAP2, ARAP2-AS1, ARAP3, ARB2A, ARC, AREG, AREL1, ARF1, ARF3, ARF4, ARF5, ARF6, ARFGAP1, ARFGAP2, ARFGEF1, ARFGEF1-DT, ARFGEF2, ARFGEF3,
ARFIP1, ARFIP2, ARFRP1, ARG2, ARGLU1, ARHGAP1, ARHGAP12, ARHGAP17, ARHGAP21, ARHGAP22, ARHGAP23, ARHGAP24, ARHGAP25, ARHGAP27, ARHGAP28, ARHGAP31, ARHGAP31-AS1, ARHGAP32, ARHGAP33, ARHGAP4, ARHGAP40, ARHGAP42, ARHGAP45, ARHGAP5, ARHGAP6,
ARHGAP9, ARHGDIA, ARHGDIG, ARHGEF1, ARHGEF10, ARHGEF10L, ARHGEF12, ARHGEF15, ARHGEF16, ARHGEF17, ARHGEF17-AS1, ARHGEF18, ARHGEF19, ARHGEF2, ARHGEF2-AS2, ARHGEF25, ARHGEF28, ARHGEF3, ARHGEF33, ARHGEF37, ARHGEF39, ARHGEF40, ARHGEF6, ARHGEF7, ARID1A,
ARID1B, ARID2, ARID3A, ARID4A, ARID4B, ARID5A, ARID5B, ARIH1, ARIH2, ARIH2OS, ARL1, ARL10, ARL13B, ARL15, ARL16, ARL2, ARL2-SNX15, ARL2BP, ARL3, ARL4A, ARL4C, ARL5AP3, ARL5B, ARL6IP1, ARL6IP4,
ARL6IP5, ARL6IP6, ARL8A, ARL8B, ARL8BP1, ARMC10, ARMC3, ARMC5, ARMC6, ARMC7, ARMC8, ARMC9, ARMCX2, ARMCX3, ARMCX4, ARMH1, ARMH4, ARNT2, ARNT2-DT, ARPC1A, ARPC1B, ARPC2, ARPC3, ARPC4, ARPC4-TTLL3,
ARPC5, ARPC5L, ARRB1, ARRB2, ARRDC1, ARRDC1-AS1, ARRDC2, ARRDC3, ARRDC3-AS1, ARRDC5, ARSA, ARSG, ARSI, ARSJ, ARSK, ART5, ARTN, ARV1, ARVCF, ARX, ASAH1, ASAH2B, ASAP1, ASAP2, ASAP3,
ASB1, ASB10, ASB13, ASB16-AS1, ASB7, ASCC1, ASCC2, ASCL3, ASCL5, ASF1A, ASF1B, ASGR1, ASGR2, ASH1L, ASH2L, ASH2LP3, ASIC1, ASIC3, ASIC4, ASL, ASNS, ASPDH, ASPH, ASPHD1, ASPSCR1,
ASS1, ASTE1, ASTILCS, ASTN1, ASXL1, ASZ1, ATAD1, ATAD2, ATAD2B, ATAD3A, ATAD3B, ATAD5, ATAT1, ATCAY, ATE1, ATF1, ATF2, ATF3, ATF4, ATF5, ATF6, ATF6-DT, ATF6B, ATF7, ATF7-NPFF,
ATF7IP2, ATG10, ATG12, ATG13, ATG16L1, ATG16L2, ATG2A, ATG2B, ATG4B, ATG4C, ATG4D, ATG5, ATG7, ATG9A, ATG9B, ATIC, ATL1, ATL2, ATM, ATN1, ATOH1, ATOH8, ATOSA, ATOX1, ATP10D,
ATP11A, ATP11B, ATP13A1, ATP13A2, ATP13A3, ATP13A4, ATP1A1, ATP1A1-AS1, ATP1B1, ATP1B3, ATP1B4, ATP23, ATP2A1, ATP2A1-AS1, ATP2A2, ATP2A3, ATP2B1, ATP2B1-AS1, ATP2B2, ATP2B4, ATP2C1, ATP2C2, ATP4B, ATP5F1A, ATP5F1B,
ATP5F1C, ATP5F1D, ATP5IF1, ATP5MC1, ATP5MC2, ATP5ME, ATP5MF, ATP5MFP1, ATP5MG, ATP5MK, ATP5PB, ATP5PD, ATP5PF, ATP5PO, ATP6AP1, ATP6AP1-DT, ATP6V0A1, ATP6V0A2, ATP6V0A4, ATP6V0B, ATP6V0C, ATP6V0D1, ATP6V0D1-DT, ATP6V0D2, ATP6V0E2,
ATP6V0E2-AS1, ATP6V1A, ATP6V1B1, ATP6V1B1-AS1, ATP6V1B2, ATP6V1C1, ATP6V1C2, ATP6V1E1, ATP6V1E2, ATP6V1G2, ATP6V1G2-DDX39B, ATP6V1H, ATP7B, ATP8A1, ATP8B1, ATP8B1-AS1, ATP8B2, ATP8B3, ATP8B4, ATP9B, ATPAF1, ATPAF2, ATPSCKMT, ATRAID, ATRN,
ATXN1, ATXN10, ATXN1L, ATXN2, ATXN2-AS, ATXN2L, ATXN7, ATXN7L1, ATXN7L2, ATXN7L3, ATXN7L3-AS1, ATXN8OS, AUNIP, AUP1, AURKA, AURKAIP1, AURKB, AURKC, AUTS2, AVL9, AVPI1, AVPR1B, AVPR1B-DT, AVPR2, AXDND1,
AXIN1, AXIN2, AXL, AZGP1, AZI2, AZIN1, AZIN2, AZU1, B2M, B3GALNT1, B3GALNT2, B3GALT1-AS1, B3GALT4, B3GALT6, B3GALT9, B3GAT1-DT, B3GAT3, B3GNT2, B3GNT5, B3GNT7, B3GNT8, B4GALNT2, B4GALNT3, B4GALNT4, B4GALT1,
B4GALT1-AS1, B4GALT2, B4GALT3, B4GALT5, B4GALT6, B4GALT7, B4GAT1, B4GAT1-DT, B9D1, BABAM1, BABAM2, BACC1, BACE1, BACH2, BAD, BAG1, BAG2, BAG3, BAG4, BAG5, BAG6, BAHCC1, BAHD1, BAIAP2, BAIAP2-DT,
BAIAP2L1, BAIAP2L2, BAIAP3, BAMBI, BANF1, BANF2, BANP, BAP1, BARHL1, BARX1, BARX1-DT, BASP1, BATF2, BATF3, BAX, BAZ1A, BAZ1A-AS1, BAZ1B, BAZ2B, BBC3, BBIP1, BBLN, BBLNP1, BBOF1, BBS1,
BBS10, BBS2, BBS4, BBS5, BBS7, BBS7-DT, BBS9, BBX, BCAM, BCAN, BCAN-AS2, BCAP29, BCAP31, BCAR1, BCAR3, BCAS1, BCAS3, BCAT1, BCAT2, BCCIP, BCDIN3D, BCDIN3D-AS1, BCKDHA, BCKDHB, BCKDK,
BCL10, BCL11A, BCL2, BCL2L1, BCL2L11, BCL2L12, BCL2L13, BCL2L2, BCL2L2-PABPN1, BCL3, BCL6, BCL7A, BCL7B, BCL7C, BCL9, BCL9L, BCLAF1, BCOR, BCORL1, BCR, BCRP2, BCRP4, BCRP8, BCS1L, BDH1,
BDKRB1, BDKRB2, BDNF, BDNF-AS, BDP1, BEAN1, BECN1, BEGAIN, BEND3, BEND5, BEND6, BEND7, BEST1, BET1, BET1L, BFAR, BFSP1, BFSP2, BGLAP, BHLHA15, BHLHE40, BHLHE40-AS1, BICD2, BICDL1, BICRA,
BICRA-AS2, BICRAL, BID, BIN1, BIN2, BIN3, BIRC2, BIRC3, BIRC5, BIRC6, BIRC7, BISPR, BIVM, BKGD, BLACAT1, BLCAP, BLK, BLM, BLMH, BLOC1S1, BLOC1S2, BLOC1S3, BLOC1S4, BLOC1S6, BLTP2,
BLTP3A, BLTP3B-DT, BLVRA, BLZF1, BMAL1, BMERB1, BMF, BMI1, BMP1, BMP2K, BMP4, BMP7, BMPER, BMPR1A, BMPR1B, BMPR2, BMS1P1, BMS1P17, BNC2, BNC2-AS1, BNIP1, BNIP2, BNIP3, BNIP3L, BNIP3P1,
BOC, BOD1, BOD1L1, BOLA1, BOLA2P2, BOLA2P3, BOLA3, BOLA3-DT, BOLL, BOP1, BORA, BORCS5, BORCS7, BORCS8, BPHL, BPI, BPIFB1, BPIFB6, BPNT1, BPNT2, BPTF, BRAP, BRAT1, BRCA1, BRCA2,
BRCC3, BRD1, BRD10, BRD2, BRD3, BRD4, BRD7P5, BRD8, BRD9, BRF1, BRF2, BRI3, BRICD5, BRIP1, BRIX1, BRK1, BRK1P2, BRMS1, BROX, BRPF1, BRPF3, BRSK1, BRWD1, BRWD1P3, BSCL2,
BSG, BSN, BSN-DT, BST1, BST2, BTBD1, BTBD10, BTBD18, BTBD19, BTBD3, BTBD7, BTC, BTF3, BTF3L4, BTG1, BTG2, BTG2-DT, BTG3, BTG3-AS1, BTG4, BTK, BTN2A1, BTN2A2, BTN2A3P, BTN3A1,
BTN3A3, BTNL12P, BTNL9, BTRC, BUB1, BUB3, BUD13, BUD13-DT, BUD23, BUD31, BX255925.1, BX284668.6, BX322234.2, BX322557.1, BX322559.1, BX323046.1, BX539320.1, BX640514.1, BYSL, BZW1, BZW1-AS1, BZW2, C10orf105, C10orf143, C10orf62,
C10orf67, C10orf71, C10orf88, C10orf88B, C10orf90, C10orf95-AS1, C11orf21, C11orf24, C11orf58, C11orf65, C11orf68, C11orf71, C11orf91, C11orf96, C11orf97, C11orf98, C12orf42-AS1, C12orf57, C12orf60, C12orf76, C13orf46, C14orf119, C14orf93, C15orf40, C15orf61,
C15orf62, C16orf46, C16orf86, C16orf89, C16orf95, C16orf95-DT, C17orf100, C17orf114, C17orf58, C17orf67, C17orf75, C18orf54, C19orf12, C19orf25, C19orf33, C19orf38, C19orf44, C19orf47, C19orf48P, C19orf53, C19orf67, C19orf81, C19orf85, C1D, C1GALT1C1,
C1GALT1C1L, C1GALT1P3, C1orf105, C1orf122, C1orf141, C1orf159, C1orf167, C1orf174, C1orf198, C1orf21-DT, C1orf210, C1orf220, C1orf35, C1orf50, C1orf53, C1orf56, C1orf94, C1QBP, C1QL1, C1QTNF1, C1QTNF1-AS1, C1QTNF12, C1QTNF3, C1QTNF4, C1QTNF6,
C1R, C1RL, C1RL-AS1, C2, C20orf203, C20orf204, C20orf96, C21orf58, C21orf91, C22orf23, C22orf39, C22orf46P, C2CD2, C2CD2L, C2CD3, C2CD5, C2orf15, C2orf42, C2orf68, C2orf76, C2orf78, C2orf92, C3, C3orf38, C3orf52,
C3orf86P, C4orf33, C4orf36, C4orf46, C4orf50, C5AR1, C5orf15, C5orf22, C5orf24, C5orf34, C5orf47, C5orf63, C6orf120, C6orf132, C6orf136, C6orf47, C6orf52, C6orf62, C7orf25, C8G, C8orf33, C8orf34-AS1, C8orf44, C8orf58, C8orf76,
C8orf82, C8orf88, C9, C9orf163, C9orf40, C9orf43, C9orf72, C9orf78, C9orf85, CA10, CA11, CA13, CA15P1, CA5A, CA5AP1, CA5B, CA5BP1, CA9, CAAP1, CAB39, CABIN1, CABLES1, CABP1, CABP1-DT, CABP2,
CABP4, CABYR, CACFD1, CACNA1A, CACNA1B, CACNA1B-AS2, CACNA1D, CACNA1E, CACNA1H, CACNA2D2, CACNA2D4, CACNB1, CACNB2, CACNB3, CACNG7, CACTIN, CACTIN-AS1, CACUL1, CACYBP, CAD, CADM2, CADM4, CADPS2, CAGE1, CALCOCO1,
CALCOCO2, CALD1, CALHM2, CALM1, CALM2, CALM3, CALML3, CALML4, CALR, CALR3, CALU, CALY, CAMK1, CAMK1D, CAMK1G, CAMK2B, CAMK2D, CAMK2G, CAMK2N1, CAMKK1, CAMKK2, CAMKMT, CAMP, CAMSAP1, CAMTA1,
CAMTA1-AS3, CAMTA2, CAND1, CAND2, CANT1, CANX, CAP1, CAP1P2, CAP2, CAPG, CAPN1, CAPN1-AS1, CAPN10, CAPN10-DT, CAPN11, CAPN12, CAPN14, CAPN15, CAPN2, CAPN3, CAPN5, CAPN7, CAPN8, CAPN9, CAPNS1,
CAPRIN1, CAPS2, CAPZA1, CAPZB, CARD10, CARD11, CARD14, CARD19, CARD8, CARF, CARHSP1, CARHSP1-DT, CARM1, CARMIL1, CARMIL2, CARMIL3, CARNS1, CARS1, CARS2, CASC11, CASC2, CASC3, CASD1, CASKIN1, CASKIN2,
CASP2, CASP3, CASP6, CASP8, CASP8AP2, CASP9, CAST, CASTOR1, CASZ1, CATIP-AS1, CATSPER2P1, CATSPER4, CATSPERD, CATSPERE, CATSPERG, CATSPERZ, CAV1, CAV2, CAV2-DT, CAV3, CAVIN3, CBARP, CBFA2T2, CBFA2T3, CBFB,
CBL, CBLB, CBLL1, CBLL1-AS1, CBLN1, CBLN3, CBR3-AS1, CBR4, CBX1, CBX2, CBX3, CBX3P2, CBX4, CBX5, CBX6, CBX7, CBX8, CC2D1A, CC2D1B, CCAR1, CCAR2, CCDC102A, CCDC102B, CCDC106, CCDC107,
CCDC110, CCDC112, CCDC116, CCDC117, CCDC12, CCDC120, CCDC121, CCDC122, CCDC125, CCDC127, CCDC13, CCDC13-AS1, CCDC134, CCDC136, CCDC137, CCDC138, CCDC14, CCDC140, CCDC146, CCDC148, CCDC15, CCDC150, CCDC154, CCDC157, CCDC159,
CCDC162P, CCDC166, CCDC169, CCDC169-SOHLH2, CCDC17, CCDC171, CCDC175, CCDC178, CCDC18, CCDC180, CCDC181, CCDC183, CCDC183-AS1, CCDC188, CCDC190, CCDC191, CCDC192, CCDC194, CCDC22, CCDC24, CCDC27, CCDC28A, CCDC28A-AS1, CCDC28B, CCDC3,
CCDC32, CCDC34, CCDC38, CCDC39-AS1, CCDC40, CCDC47, CCDC51, CCDC57, CCDC59, CCDC6, CCDC60, CCDC61, CCDC63, CCDC69, CCDC7, CCDC71, CCDC73, CCDC74B, CCDC77, CCDC78, CCDC82, CCDC83, CCDC85A, CCDC85C, CCDC87,
CCDC88A, CCDC88B, CCDC88C, CCDC88C-DT, CCDC9, CCDC90B, CCDC91, CCDC92, CCDC92B, CCDC97, CCDC9B, CCER1, CCHCR1, CCKBR, CCL15, CCL16, CCL17, CCL19, CCL25, CCL27, CCL28, CCM2, CCM2L, CCN1, CCN2,
CCN5, CCNB1, CCNB1IP1, CCNB2, CCNB3, CCNC, CCND1, CCND2, CCND2-AS1, CCND3, CCNE1, CCNE2, CCNF, CCNG1, CCNG2, CCNH, CCNI, CCNJ, CCNK, CCNL1, CCNL2, CCNO, CCNP, CCNT2, CCNY,
CCNYL2, CCNYL7, CCPG1, CCR10, CCR3, CCR5, CCR5AS, CCR9, CCRL2, CCS, CCSAP, CCSER2, CCT2, CCT3, CCT4, CCT5, CCT6A, CCT6B, CCT6P1, CCT7, CCT8, CCZ1P1, CD151, CD164, CD164L2,
CD19, CD1E, CD22, CD24, CD247, CD248, CD27, CD274, CD276, CD2AP, CD2BP2, CD300A, CD300LG, CD320, CD33, CD37, CD40, CD46, CD47, CD5, CD55, CD58, CD6, CD63, CD63-AS1
